# cmip

Organism: Homo sapiens
Source: Harmonizome dataset GeneRIF Biological Term Annotations
Set type: biological term
Association: gene-biological term associations from literature-supported statements describing functions of genes
Measurement: association by literature curation

c-Maf inducing protein. This gene encodes a c-Maf inducing protein that plays a role in T-cell signaling pathway. Alternatively spliced transcript variants encoding different isoforms have been described for this gene. [provided by RefSeq, Aug 2011] (NCBI Entrez Gene Database, 80790)

Genes (9):
PTPRD, MIB1, RELA, PIK3CG, DAPK1, DCLK1, CMIP, NFKBIA, GRM8
